# ca-calmodulin-dependent protein kinase activation

Organism: Homo sapiens
Source: Harmonizome dataset Biocarta Pathways
Set type: pathway
Association: protein-pathway associations from curated pathways
Measurement: association by literature curation

Genes (8):
- CAMK2B (calcium/calmodulin dependent protein kinase II beta)
- CAMKK2 (calcium/calmodulin dependent protein kinase kinase 2)
- CAMK4 (calcium/calmodulin dependent protein kinase IV)
- CAMK2G (calcium/calmodulin dependent protein kinase II gamma)
- CREB1 (cAMP responsive element binding protein 1)
- CAMK2A (calcium/calmodulin dependent protein kinase II alpha)
- CAMKK1 (calcium/calmodulin dependent protein kinase kinase 1)
- CAMK2D (calcium/calmodulin dependent protein kinase II delta)
